CCAAT-binding factor complex
Bos taurus, Gene Ontology annotations

A heteromeric transcription factor complex that binds to the CCAAT-box upstream of promoters; functions as both an activator and a repressor, depending on its interacting cofactors. Typically trimeric consisting of NFYA, NFYB and NFYC subunits. In Saccharomyces, it activates the transcription of genes in response to growth in a nonfermentable carbon source and consists of four known subunits: HAP2, HAP3, HAP4 and HAP5.

Identifier: GO:0016602
Parent terms: is a RNA polymerase II transcription regulator complex
Aspect: cellular component
Evidence codes: IBA biological aspect of ancestor; IEA electronic annotation; ISS sequence or structural similarity

Genes annotated directly (4):
- NFYA (nuclear transcription factor Y subunit alpha): part of, IEA; ISS; IBA
- NFYB (nuclear transcription factor Y subunit beta): part of, IEA; IBA
- NFYC (nuclear transcription factor Y subunit gamma): part of, IBA
- Q09YL7: part of, IEA; IBA
